# chemical sensitive

Organism: Drosophila melanogaster
Source: FlyBase phenotype annotations (phenotypic class, or the anatomical structure affected)
Aspect: phenotypic class

Phenotype that is an increased sensitivity (compared to wild-type) to the toxic effects of some specified chemical. The phrase 'toxic effects' here refers to reversible effects such as inebriation and sedation as well as sustained damage, developmental defects and death.

Genes whose perturbation gives this phenotype (299):
- 064Ya: 064Ya<064Ya> PMID:11086999
- 2-10: 2-10<2-10> PMID:18430923
- 5-103: 5-103<5-103> PMID:18430923
- 9-220: 9-220<9-220> PMID:18430923
- abd-A: abd-A<z> PMID:8539619
- AcCoAS: AcCoAS<f03474> PMID:19951294
- acj6: acj6<1> PMID:8168375
- Adh: Adh<Δ25> PMID:19033156; Adh<fn6> PMID:10968649; Adh<fn6> PMID:9267028; 5 more
- Aldh: Aldh<17> (larval stage) PMID:16566845; Aldh<24> (larval stage) PMID:16566845
- Aldh-III: Aldh-III<03610> PMID:21625551
- alpha-Est7: α-Est7<1> PMID:22198472
- alpha-Man-Ia: α-Man-Ia<JC07> (recessive) PMID:19863272; α-Man-Ia<JC08> (recessive) PMID:19863272; α-Man-Ia<JC06> (recessive) PMID:19863272
- amd: amd<27> (dominant); amd<26> (dominant); amd<1> (dominant); 20 more
- amn: amn<V13s> (recessive); amn<28A> (recessive) PMID:9635429; amn<X8> (recessive) PMID:9635429; 5 more
- anon-A34: anon-A34<A34> (recessive) PMID:8776866
- anon-A8: anon-A8<A8> (recessive) PMID:8776866
- anon-G36 (anon-G36): anon-G36<G36> (recessive) PMID:8776866; anon-G36<P50> (recessive) PMID:8776866
- anon-M53: anon-M53<M53> (recessive) PMID:8776866
- anon-M8: anon-M8<M8> (recessive) PMID:8776866
- anon-P241: anon-P241<P241> (dominant) PMID:8776866
- anon-P97: anon-P97<P97> (recessive) PMID:8776866
- anon-Q177: anon-Q177<Q177> (recessive) PMID:8776866
- anon-Q212: anon-Q212<Q212> (recessive) PMID:8776866
- anon-R100: anon-R100<R100> (dominant) PMID:8776866
- anon-R258: anon-R258<R258> (recessive) PMID:8776866
- Arf6: Arf6<unspecified> (adult stage) PMID:26586826; Arf6<EP2612> (adult stage) PMID:28607459; Arf6<EP2612> (recessive) PMID:23223291
- Arfip: Arfip<12> (recessive) PMID:23223291
- aru: aru<d08896> PMID:21658589; aru<8.128> PMID:21658589
- Atg8a: Atg8a<KG07569> (adult stage) PMID:30563404
- Atpalpha: Atpα<D369N.hs> (heat sensitive) PMID:11691629; Atpα<2206> PMID:11691629
- Balat (Beta-alanine transporter): Balat<P> PMID:25387828
- BaraA2: BaraA2<KO1> PMID:36917667
- barb: barb<1> PMID:18435628
- ben (bendless): ben<JC10> (recessive) PMID:19863272
- Blm: Blm<D1> (recessive) PMID:6795083; Blm<D2> (semidominant) PMID:6795083; Blm<D3> (recessive) PMID:10454573; 1 more
- Brca2: Brca2<KO> PMID:23316441; Brca2<47> PMID:23316441; Brca2<56E> (recessive) PMID:18266476
- bsk: bsk<2> (dominant) PMID:14602080
- Bx: Bx<EP1306> PMID:15550987; Bx<EP1306> PMID:21599714; Bx<EP1394> PMID:15550987; 3 more
- Calr: Calr<eth-as311>; Calr<eth-as311> PMID:14508319; Calr<eth-as311> (recessive) PMID:10049161; 1 more
- CASK: CASK<β-null> (adult stage) PMID:23145041; CASK<P46> (adult stage) PMID:23145041
- Cat: Cat<n4> PMID:8660653; Cat<n1> PMID:8660653; Cat<n1> PMID:25387828; 3 more
- Ccs: Ccs<29E> (recessive) PMID:18948262
- Cdk1 (Cyclin-dependent kinase 1): Cdk1<as2> (larval stage) PMID:38869055
- CG11699: CG11699<EY05909> PMID:25122208; CG11699<EY05909> PMID:21625551
- CG31370: CG31370<del> (adult stage) PMID:36003262
- CG31886: CG31886<3-68> PMID:18430923
- CG5056: Oser1<DP00970> (adult stage) PMID:39164296
- CG7857: Otud6<C183R> (adult stage, recessive) PMID:39127721; Otud6<C183A> (adult stage) PMID:39127721
- Chchd2 (Coiled-coil-helix-coiled-coil-helix domain containing 2): Chchd2<H43> (adult stage) PMID:28589937
- cher: cher<joy> PMID:18435628
- Claspin: Claspin<45> PMID:22796626; Claspin<aq5> PMID:22796626; Claspin<279> PMID:22796626
- Cpes: Cpes<1> (adult stage) PMID:36713590
- CSN4: CSN4<null> (larval stage) PMID:12223399
- CSN5: CSN5<null> (larval stage) PMID:12223399
- Ctr1B: Ctr1B<3-4> PMID:12966081
- Cyp6d2 (Cytochrome P450 6d2): Cyp6d2<SD> PMID:23316441; Cyp6d2<NT> PMID:23316441
- Cyp6g1: Cyp6g1<DDT-R> PMID:21681918; Cyp6g1<DDT-R>; Cyp6g1<DDT-R> PMID:5006219
- ddt: ddt<1> (somatic clone) PMID:23555814; ddt<1> PMID:23555814
- diana: diana<1> PMID:18435628
- dj-1beta: dj-1β<GE23381> (recessive) PMID:16203113; dj-1β<Δ93> PMID:16894167; dj-1β<a> PMID:16139214; 2 more
- dlg1: dlg1<intol> (adult stage, recessive) PMID:23145041; dlg1<NP1102> (adult stage) PMID:23145041; dlg1<NP0768> (adult stage) PMID:23145041
- Dna2: Dna2<unspecified> PMID:108678; Dna2<A1> (recessive) PMID:189178; Dna2<D1> PMID:6806646; 1 more
- dnc (dunce): Pde4<dnc-1> (adult stage) PMID:28076795; Pde4<dnc-1> PMID:9635429; Pde4<Δ143> (adult stage) PMID:28076795
- DopEcR: DopEcR<GAL4> (adult stage) PMID:27098705; DopEcR<c02142> (adult stage) PMID:27098705
- dpr9: dpr9<c06869> PMID:19951294
- dsx: dsx<3-A135> (recessive) PMID:8776866; dsx<H47> (recessive) PMID:8776866; dsx<H55> (recessive) PMID:8776866; 2 more
- eag (ether a go-go): eag<sc29> (recessive) PMID:8618174; eag<hd15> (recessive) PMID:8618174; eag<1> (recessive) PMID:24348266; 4 more
- Efa6: Efa6<c00953> (adult stage, recessive) PMID:28607459
- elm: elm<10-110> PMID:18430923
- EP1322: EP1322<EP1322> PMID:25387828
- Ercc1: Ercc1<X> PMID:15944364
- esg: esg<35Ce-3> (dominant) PMID:26222315; esg<L4> (dominant) PMID:26222315
- eth-aS307: eth-aS307<307> (recessive) PMID:10049161
- eth-as312: eth-as312<312> (recessive) PMID:10049161
- eth-as313: eth-as313<313> (recessive) PMID:10049161
- eth-as314: eth-as314<314> (recessive) PMID:10049161
- Fancl: Fancl<LL00701> PMID:25205745
- fbl: fbl<1> PMID:18407920
- fh: fh<GAAs> (adult stage) PMID:38750879
- fs(1)A97: fs(1)A97<1> PMID:6795495
- fs(2)C10: fs(2)C10<C10> (recessive) PMID:8776866
- fs(3)A107: fs(3)A107<A107> (recessive) PMID:8776866
- Gale: Gale<h> PMID:20519568
- Gclm: Gclm<L0580> PMID:18779381; Gclm<box> PMID:18435628
- Gen (XPG-like endonuclease): Gen<Z5997> PMID:15166149; Gen<Z4325> PMID:15166149
- Gga: Gga<Δ> PMID:23028818
- Gk1: Gk1<e00237> (recessive) PMID:22427807
- GLaz: GLaz<Δ2> PMID:16581513
- grp: grp<fsA4> (recessive) PMID:12663536; grp<fsA4> (recessive) PMID:10209095; grp<fsA4> PMID:18493056; 2 more
- Gs1: Gs1<fsP52> PMID:8937983
- GstO1: GstO1<LL04542> PMID:30347459
- GstO2: GstO2<DB58>; GstO2<1> PMID:22219196
- hang: hang<AE10> (adult stage) PMID:28076795; hang<AE10>; hang<AE10> PMID:16094367
- hep: hep<1> PMID:14602080
- Hk (Hyperkinetic): Hk<1> (recessive) PMID:8776866; Hk<101> PMID:1776945; Hk<1> PMID:10934243
- homer: homer<R102> PMID:17460067
- Hr96: Hr96<1> PMID:16814731
- HtrA2: HtrA2<Δ1> PMID:19282869
- huc29DE: huc29DE<3> (somatic clone) PMID:17426757; huc29DE<2> (somatic clone) PMID:17426757; huc29DE<1> (somatic clone) PMID:17426757; 1 more
- huc2L-12: huc2L-12<1> (somatic clone) PMID:17426757
- huc2L-16: huc2L-16<1> (somatic clone) PMID:17426757
- huc2L-20: huc2L-20<1> (somatic clone) PMID:17426757
- Hus1-like: Hus1-like<37> PMID:17327271
- iav: iav<K1> PMID:8496068; iav<hypoB-1> PMID:8496068; iav<hypoB-1> PMID:15986384
- ikar: ikar<1> PMID:18435628
- ine: ine<2> PMID:11861562; ine<1> PMID:11861562; ine<3> PMID:11861562
- InR: InR<05545> (dominant) PMID:21303840; InR<93Dj-4> (dominant) PMID:21303840; InR<93Dj-1> (dominant) PMID:21303840
- IP3K1 (Inositol 1,4,5-triphosphate kinase 1): IP3K1<UY530> PMID:12398933
- iPLA2-VIA: iPLA2-VIA<EY05103> (progressive) PMID:26001724
- Irbp: Irbp<EX8> (recessive) PMID:17432935
- jack: jack<1> PMID:18435628
- JC01: JC01<JC01> (recessive) PMID:19863272
- JC09: JC09<JC09> (recessive) PMID:19863272
- JC11: JC11<JC11> (recessive) PMID:19863272
- JC12: JC12<JC12> (recessive) PMID:19863272
- JC13: JC13<JC13> (recessive) PMID:19863272
- JC14: JC14<JC14> (recessive) PMID:19863272
- john: john<1> PMID:18435628
- Klf15: Klf15<f06447> (larval stage) PMID:26301956
- klg: klg<ruslan> PMID:18435628
- l(1)5CDa: l(1)5CDa<ts155>
- Lerp: Lerp<F6> PMID:26405051
- Lk6: Lk6<unspecified> PMID:15649360
- ltwt: ltwt<V11> PMID:9635429
- MAGE: MAGE<XL> (recessive) PMID:23555814; MAGE<RZ> (somatic clone) PMID:23555814
- mal (maroon-like): mal<pq5> PMID:8458566; mal<pq4> PMID:8458566
- mars: mars<91> PMID:23593258
- Mdh1: Mdh1<Δ18.1> PMID:19033156
- mei-41: mei-41<D5> (recessive) PMID:10077620; mei-41<A10> (recessive) PMID:10388821; mei-41<RT1> (recessive) PMID:7862085; 47 more
- mei-9: mei-9<D1> PMID:6795495; mei-9<A2> PMID:15944364; mei-9<A1> PMID:6412136; 12 more
- Mekk1: Mekk1<Ur36> PMID:16611243
- Met: Met<3> PMID:16204218
- mfs(3)D4: mfs(3)D4<D4> (recessive) PMID:8776866
- mfs(3)D83: mfs(3)D83<D83> (recessive) PMID:8776866
- mir-310: mir-310<L70> (dominant) PMID:26222315
- mir-311: mir-311<L70> (dominant) PMID:26222315
- mir-312: mir-312<L70> (dominant) PMID:26222315
- mld: mld<DTS3-1> (adult stage, temperature conditional) PMID:27098705
- mle: mle<nap-ts1> (heat sensitive) PMID:2539896; mle<nap-ts1> (partially, recessive) PMID:8618174; mle<nap-ts1> PMID:10934243
- MMS-1: MMS-1<MMS-1> PMID:11267835
- MMS-2: MMS-2<MMS-2> PMID:11267835
- MMS-3: MMS-3<MMS-3> PMID:11267835
- MMS-4: MMS-4<MMS-4> PMID:11267835
- MMS-6: MMS-6<MMS-6> PMID:11267835
- Mnn1: Mnn1<e30> PMID:16260610; Mnn1<e173> PMID:16260610
- ms(2)C32: ms(2)C32<C32> (recessive) PMID:8776866
- ms(3)A81: ms(3)A81<A81> (recessive) PMID:8776866
- ms(3)C131: ms(3)C131<C131> (recessive) PMID:8776866
- ms(3)D120: ms(3)D120<D120> (recessive) PMID:8776866
- ms(3)D185 (ms(3)D185): ms(3)D185<D185> (recessive) PMID:8776866
- MS101a: MS101a<MS101a>
- Mt2: Mt2<99> PMID:20679393
- MTF-1: MTF-1<140-1R> (recessive) PMID:15318808; MTF-1<Tub.PY> PMID:18775584; MTF-1<140-1R> PMID:18775584; 4 more
- MtnA: MtnA<ΔATG> PMID:16716195
- mTor: mTor<unspecified> (dominant) PMID:11069888
- mud: mud<4> (codominant) PMID:10623902; mud<4> PMID:11745669
- mus101: mus101<unspecified> PMID:108678; mus101<D1> PMID:11014818; mus101<D1> PMID:6806646; 3 more
- mus102: mus102<A2> (recessive) PMID:189178; mus102<A4> (recessive) PMID:189178; mus102<A1> (recessive) PMID:189178; 10 more
- mus105: mus105<A1> (recessive) PMID:189178; mus105<unspecified> PMID:108678; mus105<D1> PMID:6806646
- mus106: mus106<D1> PMID:6806646; mus106<D1>; mus106<D1> PMID:108678
- mus108: mus108<A1> (larval stage, recessive) PMID:6783028
- mus111: mus111<D1> PMID:6795495
- mus112: mus112<RT2> PMID:2156158; mus112<RT1> PMID:2156158
- mus113: mus113<RT3>
- mus114: mus114<RT1>
- mus115: mus115<D1> PMID:7678169
- mus201: mus201<D1> (recessive) PMID:6809529; mus201<D1> (recessive) PMID:9748619; mus201<ZII-1953> PMID:15166149; 7 more
- mus202: mus202<A1> (recessive) PMID:6818427
- mus203: mus203<A1> (recessive) PMID:6818427
- mus204: mus204<A1>; mus204<A1> (recessive) PMID:6818427
- mus206: mus206<A1> (recessive) PMID:6818427; mus206<A1> (recessive) PMID:9298117; mus206<A1>; 1 more
- mus207 (mutagen-sensitive 207): mus207<A1> (recessive) PMID:6818427; mus207<A1> (larval stage)
- mus208: mus208<B1> (maternal effect) PMID:1474914
- mus212: mus212<ZII-4368> PMID:15166149; mus212<ZII-1436> PMID:15166149
- mus213: mus213<ZII-1520> PMID:15166149; mus213<ZII-6078> PMID:15166149
- mus214: mus214<ZII-2010> PMID:15166149
- mus215: mus215<ZII-2059> PMID:15166149
- mus216 (mutagen-sensitive 216): mus216<ZII-5359> PMID:15166149
- mus217: mus217<ZII-5470> PMID:15166149
- mus218: mus218<ZII-5841> PMID:15166149
- mus219: mus219<ZII-5970> PMID:15166149
- mus301: mus301<ZIII-6030> PMID:15166149; mus301<ZIII-3865> PMID:15166149; mus301<D1> (recessive) PMID:6795083; 12 more
- mus302: mus302<D2> (recessive) PMID:6795083; mus302<D5> (recessive) PMID:6795083; mus302<D6> (recessive) PMID:6795083; 14 more
- mus304 (mutagen-sensitive 304): mus304<D3> (recessive) PMID:6795083; mus304<D1> (recessive) PMID:6795083; mus304<D2> (recessive) PMID:6795083; 2 more
- mus305: mus305<ZIII-5675> PMID:15166149; mus305<ZIII-6104> PMID:15166149; mus305<D2> (recessive) PMID:6795083; 23 more
- mus306: mus306<D1> PMID:2397884; mus306<D1> (larval stage); mus306<D1> (semidominant) PMID:6795083
- mus307: mus307<D1> (recessive) PMID:6795083
- mus310: mus310<D1> (recessive) PMID:6795083
- mus311: mus311<D1> (larval stage) PMID:6810065; mus311<D2> (recessive) PMID:6795083; mus311<D3> (recessive) PMID:6795083; 1 more
- mus312: mus312<D2> (recessive) PMID:6795083; mus312<D1> (recessive) PMID:6795083; mus312<Z1973> PMID:15166149; 4 more
- mus313: mus313<6-12> (recessive)
- mus314: mus314<ZIII-2504> PMID:15166149
- mus315: mus315<ZIII-2629> PMID:15166149
- mus316 (mutagen-sensitive 316): mus316<ZIII-2640> PMID:15166149
- mus317: mus317<ZIII-4494> PMID:15166149
- mus318: mus318<ZIII-4681> PMID:15166149
- mus319: mus319<ZIII-5444> PMID:15166149
- mus320: mus320<ZIII-6025> PMID:15166149
- mus321: mus321<ZIII-0708> PMID:15166149
- mus323: mus323<ZIII-2866> PMID:15166149
- mus325: mus325<ZIII-4708> PMID:15166149
- mus326: mus326<ZIII-4840> PMID:15166149
- mus327: mus327<ZIII-5906> PMID:15166149
- mus81: mus81<Nhe>; mus81<Nhe> PMID:28369583; mus81<Nhe> PMID:17603121
- Mvl: Mvl<97f> PMID:18281333
- mys: mys<ts2> (adult stage) PMID:26170296
- na: na<e04385> PMID:17350263; na<har38> PMID:11745669; na<Pex2> (recessive) PMID:9335606; 1 more
- nAChRbeta1: nAChRβ1<R81T> (adult stage, semidominant) PMID:32510730
- nej: nej<3> (dominant) PMID:24348266
- NLaz: NLaz<NW5> PMID:22846641
- Nmdar1: Nmdar1<EP331> (adult stage) PMID:23145041; Nmdar1<EP3511> (adult stage) PMID:23145041
- Nse1: Nse1<X1>; Nse1<X2>
- ntc: ntc<ms771> (adult stage) PMID:37535686
- okr (okra): okr<WS> (recessive) PMID:9732269; okr<17-11> (recessive) PMID:10454573; okr<17-11> (recessive); 5 more
- Orco: Orco<1> (conditional) PMID:19951294
- ort: ort<P364> (larval stage); ort<5> (larval stage); ort<4> (larval stage); 4 more
- p: p<3-B156> (recessive) PMID:8776866; p<1> (recessive) PMID:8776866
- p53: p53<5A-1-4> PMID:21504911; p53<5A-1-4> (adult stage) PMID:30563404
- Papss: Papss<2> (dominant) PMID:16049108
- para: para<MS2> PMID:9435785; para<hd8> (recessive) PMID:10049161; para<ts1> (recessive) PMID:8618174; 7 more
- park: park<Δ21> PMID:15073152; park<25> PMID:20483372; park<1> (adult stage) PMID:17687034
- Pde8: Pde8<del> PMID:23509299
- Pdk1: Pdk1<EP3091> PMID:25387828
- per: per<01> PMID:26833081
- Pex5: Pex5<JC02> (recessive) PMID:19863272
- Pgam5: Pgam5<JC03> (recessive) PMID:19863272
- Pif1: Pif1<167> PMID:31537623
- Pink1: Pink1<5> PMID:16672981
- Pka-C1: Pka-C1<H2> (dominant) PMID:9635429; Pka-C1<B3> (dominant) PMID:9635429
- PolD3: PolD3<L2> PMID:22532806
- PolH: PolH<Exc2.15> (larval stage) PMID:24553286
- PolQ: PolQ<D2> PMID:2397884; PolQ<ZIII-3294> PMID:15166149; PolQ<D2> (recessive) PMID:6795083; 12 more
- PolZ1: PolZ1<ZII-2129> PMID:15166149; PolZ1<A1> (recessive) PMID:6818427; PolZ1<P> (recessive); 10 more
- Ppat-Dpck: Ppat-Dpck<43> PMID:18407920
- Ppcs (Phosphopantothenoylcysteine synthetase): Ppcs<1> PMID:18407920
- prem: prem<1> PMID:18435628
- Prx4: Prx4<f01922> (recessive) PMID:23271054
- Prx5: Prx5<EY02106> PMID:19128239
- pum: pum<680> (recessive) PMID:24348266; pum<milord-2> PMID:18435628; pum<milord-1> PMID:18435628
- pxb: pxb<baikal> PMID:18435628
- Pxd: Pxd<EY15388> PMID:25387828
- qvr: qvr<1> (recessive) PMID:8776866; qvr<1> PMID:10934243
- r: r<Su(b)DK7>
- rad201: rad201<ZII-0670> PMID:15166149; rad201<ZII-2512> PMID:15166149
- Raf: rafl<1> PMID:18435628
- Rdl: Rdl<S> (recessive) PMID:8095336
- RecQ4: RecQ4<14> (recessive) PMID:19572017
- rets: rets<1>
- Rev1: Rev1<ΔCTD> PMID:39074150; Rev1<Δ> (recessive) PMID:39074150
- rho: rho<iks> PMID:19464045; rho<iks> PMID:18435628
- rl: rl<1> PMID:9150426
- rogdi: rogdi<1> PMID:18435628
- RpS7: RpS7<K2R> (adult stage) PMID:39127721
- rut: Adcy1<MB769> PMID:9635429; Adcy1<MB769> PMID:12486199; Adcy1<rut-2080> PMID:9635429; 1 more
- ry: ry<506> PMID:1316606; ry<506> PMID:25387828
- RyR (Ryanodine receptor): RyR<+tCH321-24D03> PMID:23254148; RyR<R4305C> (dominant) PMID:23254148; RyR<E4340K> (dominant) PMID:23254148; 2 more
- S: S<d01624> PMID:19464045
- s3754: s3754<s3754>
- Sdhaf3: Sdhaf3<null> PMID:24954417
- sens(3)str: sens(3)str<1> (larval stage, recessive)
- sgg: sgg<JC05> (recessive) PMID:19863272
- sgll (sugarlethal): sgll<95> PMID:24739647
- Sh: Sh<5> (recessive) PMID:8776866; Sh<5> (recessive) PMID:8618174; Sh<14> (recessive) PMID:8618174; 7 more
- slo: slo<4> (recessive) PMID:8618174; slo<4> (recessive) PMID:24348266; slo<4> PMID:15569939; 1 more
- SMC5: SMC5<GS3245> PMID:23555814
- SMC6: SMC6<jnj-R1> PMID:23555814; SMC6<huc95E> (somatic clone) PMID:17426757; SMC6<jnj-R1> (somatic clone) PMID:23555814
- sni: sni<1> PMID:15120069
- Snm1: Snm1<ZIII-4709> PMID:15166149; Snm1<ZIII-2589> PMID:15166149
- Sod1: Sod1<X-39> (adult stage) PMID:9620775; Sod1<unspecified> (adult stage) PMID:2112250; Sod1<n1> (recessive) PMID:9809435; 3 more
- Sod2 (Superoxide dismutase 2 (Mn)): Sod2<n283> (dominant)
- Sps1: Sps1<k11320> (dominant) PMID:12527370
- stwl: stwl<84>
- su(b): su(b)<2>; su(b)<4>; su(b)<6>; 2 more
- su(r): su(r)<C11> PMID:16361227; su(r)<1> PMID:16361227
- Su(var)3-5: Su(var)3-5<1> (recessive)
- Su(z)2: Su(z)2<5> PMID:8232210
- Tbh: Tbh<nM18> PMID:16094367
- Tdc1: Tdc1<f03311> PMID:19951294
- TER94: TER94<KK.UAS.Tag:V5> (adult stage) PMID:27226613
- Thor: Thor<k13517> PMID:18701920
- tipsy: tipsy<I79> PMID:10968649
- tko: tko<25t> PMID:11560901
- Tpi (Triose phosphate isomerase): Tpi<sgk-1> PMID:23318931
- Trap1: Trap1<4> PMID:23328674
- trol: trol<JC04> (recessive) PMID:19863272
- Trx2: Trx2<T1> PMID:20600005
- ttx: ttx<1> (adult stage); ttx<1> (larval stage)
- unc79: unc79<f03453> PMID:17350263
- Uro: Uro<f04888> PMID:25387828
- Usp5: Usp5<2> PMID:25806519
- vg: vg<12> PMID:8232210; vg<79d5> PMID:8232210
- vls: val<1> PMID:18435628; val<3> PMID:18435628
- Vrp1: Vrp1<EY02177> PMID:19951294
- vsg: vsg<1> PMID:18435628
- whd: whd<8> PMID:18521119; whd<12> PMID:18521119; whd<2> PMID:18521119; 7 more
- WRNexo (WRN exonuclease): WRNexo<e04496> PMID:18346216
- Xpc: Xpc<B1> (larval stage); Xpc<G1> (recessive) PMID:2118874; Xpc<G1> PMID:6785152; 3 more
- ZnT35C: ZnT35C<mut2> PMID:16973896; ZnT35C<mut1> PMID:16973896
- zol: zol<1> PMID:18435628

Identifier: FBcv:0000440
Parent terms: is a phenotype
